Disease: ventricular tachycardia, familial
Species: Homo sapiens
Database: GenCC gene-disease validity submissions
Identifier: MONDO:0008648

Genes (2):
- GNAI2 (G protein subunit alpha i2): moderate (autosomal dominant, PanelApp Australia) PMID:31036916
- ABCA5 (ATP binding cassette subfamily A member 5): limited (unknown, Labcorp Genetics (formerly Invitae)) PMID:32939586

Shown not to apply (1):
- GNAI2 : no known disease relationship (unknown, Labcorp Genetics (formerly Invitae)) PMID:9637720
